UNC0006
Homo sapiens, Probes & Drugs

Targets (9):
- DRD2 (dopamine receptor D2): biased agonist; biochemical pActivity 8.61; cellular pActivity 8.48
- DRD4 (dopamine receptor D4): biochemical pActivity 6.7; cellular pActivity 7.12
- HTR2A (5-hydroxytryptamine receptor 2A): biochemical pActivity 8.51; cellular pActivity 8.7
- HTR1A (5-hydroxytryptamine receptor 1A): biochemical pActivity 7.22
- HTR2C (5-hydroxytryptamine receptor 2C): biochemical pActivity 8.08
- DRD5 (dopamine receptor D5): biochemical pActivity 6.21; cellular pActivity 5.96
- DRD1 (dopamine receptor D1): biochemical pActivity 6.08; cellular pActivity 6.47
- DRD3 (dopamine receptor D3): biochemical pActivity 7.8; cellular pActivity 8.72
- HTR2B (5-hydroxytryptamine receptor 2B): biochemical pActivity 9.22
